Organism: Drosophila melanogaster
Source: FlyBase gene groups

Members (3):
- Caf1-180
- Caf1-55
- Caf1-105

Gene group: Chromatin assembly factor 1 (CAF-1)
Identifier: FBgg0000295
